lipoprotein particle receptor activity
Homo sapiens, Gene Ontology annotations

Combining with a lipoprotein particle and delivering the lipoprotein particle into the cell via endocytosis. A lipoprotein particle, also known as a lipoprotein, is a clathrate complex consisting of a lipid enwrapped in a protein host without covalent binding in such a way that the complex has a hydrophilic outer surface consisting of all the protein and the polar ends of any phospholipids.

Identifier: GO:0030228
Synonyms: lipoprotein receptor activity
Parent terms: is a cargo receptor activity
Child terms with annotated genes: low-density lipoprotein particle receptor activity (15); very-low-density lipoprotein particle receptor activity (4); high-density lipoprotein particle receptor activity (2); oxidised low-density lipoprotein particle receptor activity (1)
Aspect: molecular function
Evidence codes: IDA direct assay; IEA electronic annotation

Genes annotated directly (1):
- APOBR (apolipoprotein B receptor): enables, IDA PMID:10852956; IEA

Further genes annotated to more specific terms (17):
- SORL1 (sortilin related receptor 1)
- LDLR (low density lipoprotein receptor)
- LRP8 (LDL receptor related protein 8)
- LRP12 (LDL receptor related protein 12)
- LRP1B (LDL receptor related protein 1B)
- ILDR1 (immunoglobulin like domain containing receptor 1)
- CXCL16 (C-X-C motif chemokine ligand 16)
- SCARB1 (scavenger receptor class B member 1)
- OLR1 (oxidized low density lipoprotein receptor 1)
- LRP2 (LDL receptor related protein 2)
- CD36 (CD36 molecule (CD36 blood group))
- VLDLR (very low density lipoprotein receptor)
- STAB1 (stabilin 1)
- LRP10 (LDL receptor related protein 10)
- STAB2 (stabilin 2)
- LRP1 (LDL receptor related protein 1)
- LRP6 (LDL receptor related protein 6)
